Gene set: Toxic Multinodular Goiter
Species: Homo sapiens
Database: Harmonizome dataset DisGeNET Gene-Disease Associations
Link: https://www.disgenet.org/browser/0/1/0/C0154143
Set type: disease
Association: gene-disease associations curated from genetic association studies
Measurement: genetic association by data aggregation from genome-wide association and other genetic association studies

Genes (7):
- CACNA1S (calcium voltage-gated channel subunit alpha1 S)
- GABRA3 (gamma-aminobutyric acid type A receptor subunit alpha3)
- GNAS (GNAS complex locus)
- KCNJ18 (potassium inwardly rectifying channel subfamily J member 18)
- THRB (thyroid hormone receptor beta)
- TSHR (thyroid stimulating hormone receptor)
- TTN (titin)
